# Meckel syndrome 2

Organism: Rattus norvegicus
Source: Alliance of Genome Resources disease annotations
Evidence codes: IEA electronic annotation

A Meckel syndrome that has material basis in an autosomal recessive mutation of the TMEM216 gene on chromosome 11q12.2.

Associated genes (1):
- Tmem216 (transmembrane protein 216): implicated via orthology, IEA based on TMEM216 (Hsa)

Identifier: DOID:0070116
Synonyms: Meckel-Gruber syndrome, type 2; Meckel syndrome type 2; MKS2
Parent terms: is a Meckel syndrome; is a polycystic kidney disease; is a Encephalocele; is a Ciliary Motility Disorders
